choline transport
Canis lupus familiaris, Gene Ontology annotations

The directed movement of choline into, out of or within a cell, or between cells, by means of some agent such as a transporter or pore. Choline (2-hydroxyethyltrimethylammonium) is an amino alcohol that occurs widely in living organisms as a constituent of certain types of phospholipids and in the neurotransmitter acetylcholine.

Identifier: GO:0015871
Parent terms: is a nitrogen compound transport
Aspect: biological process
Evidence codes: IBA biological aspect of ancestor; IEA electronic annotation

Genes annotated directly (1):
- SLC5A7 (solute carrier family 5 member 7): involved in, IBA; IEA

Genes annotated directly: involved in, IEA (12):
FLVCR1 FLVCR2 SEC14L1 SLC22A1 SLC22A2 SLC22A3 SLC25A48 SLC35F2 SLC44A1 SLC44A2 SLC44A4 SLC44A5
